Organism: Canis lupus familiaris
Source: miRDB v6.0
Method: targets predicted by MirTarget, scored from 50 to 100; a score above 80 is most likely real

Predicted targets, score 80 to 90 (99):
PHACTR2, FERMT1, PARP11, SLC24A2, SEMA6A, ESCO1, TMEM245, NLK, KLHL4, BLTP3A, PPTC7, KCNQ3, CSRNP2, A1CF, UBE2K, LOC490151, GPATCH1, NAA25, CFAP91, LOC475707, SLC9A6, SASS6, KRT85, HYCC2, PTP4A1,
PDAP1, NUFIP2, GMFB, COL19A1, FAM151B, LOC100686484, LNX1, CLOCK, TMEM33, SOCS2, KIF2A, SFRP1, SRC, DGKB, TIMM9, ARFGEF3, ATG14, SLC35F5, PAN3, PTPN3, KDELR2, PURA, SMAD1, CBLL1, MAP3K1,
RAPGEF1, CENPC, NOVA1, KIF5B, TMEM127, RUFY2, SLC25A38, KPNA1, KAT6A, WDR33, DUSP5, COPS7B, TMEM154, MRPS10, SP4, DLX5, DKK2, CEP162, SLC35F1, ANK2, RAB27B, ROBO2, BANF1, TET2, HNRNPUL2,
DNAJC21, TMEM248, SLC16A12, PARP16, SUCLG2, NEK4, ENPP5, STK10, TMEM236, NECAP1, RBPMS2, ERICH4, C18H11orf91, PURG, GATM, SNX16, MYZAP, PANK3, PNPLA8, HIPK1, ITFG1, PSD3, MTX3, OPN3

Predicted targets, score 90 to 100 (59):
WDFY3, CREBRF, HNRNPR, DENND6A, EXOC6, E2F3, ADAMTS6, FMR1, ARLN, SLC12A2, MIOS, SEMA5A, IGF2R, DDX6, FGL2, CSN2, RAB10, ZNF652, SGIP1, MEF2C, PLPP3, OSBPL8, ELL2, AZIN1, NPY2R,
SIM1, DIS3, GRHL3, RASSF8, SEC62, PDE4D, MAPK8, ACSL1, MAP3K13, FGG, PRPS2, SREK1, B3GNT5, TXNDC16, ZNF281, TAF4B, TFDP2, C37H2orf80, HOMER1, MACO1, MORF4L2, ZNF148, CNR1, UBR1, PTPN4,
CADM2, MPPE1, YTHDF3, PHF6, APOLD1, IGSF10, SEPHS1, TARDBP, POSTN

Transcript models since retired from RefSeq, score 80 or more (302):
XM_005641118, XM_005639645, XM_005638119, XM_014110239, XM_014111489, XM_005630629, XM_014106766, XM_014118104, XM_005634334, XM_014113688, XM_005617189, XM_005622396, XM_014119573, XM_005637937, XM_014108761, XM_005637936, XM_536371, XM_005623403, XM_014113687, XM_014109892, XM_005631906, XM_005639797, XM_005633310, XM_014108794, XM_005618108,
XM_005639671, XM_005620929, XM_014118810, XM_536493, XM_005618171, XM_005617401, XM_014111840, XM_014120930, XM_005634534, XM_005622496, XM_005615681, XM_005636819, XM_014111126, XM_014109733, XM_005629807, XM_005638118, XM_005629989, XM_862253, XM_005626911, XM_014110327, XM_005640259, XM_014111338, XM_005615385, XM_014108724, XM_014109308,
XM_005617191, XM_543825, XM_005621887, XM_014112646, XM_005628837, XM_014119572, XM_005626529, XM_005627842, XM_005622393, XM_005618106, XM_847279, XM_005637940, XM_005639587, XM_005640337, XM_005641552, XM_014119725, XM_547455, XM_014106774, XM_005634531, XM_014120006, XM_014107153, XM_014120004, XM_549041, XM_005628793, XM_537975,
XM_014118509, XM_014107517, XM_005639759, XM_014113689, XM_005629168, XM_540941, XM_014112208, XM_014108722, XM_545140, XM_005622391, XM_005638094, XM_014120263, XM_014112851, XM_005633257, XM_014110324, XM_014112849, XM_014122749, XM_014119614, XM_014113692, XM_005623718, XM_005622275, XM_005618099, XM_014115114, XM_531935, XM_014117495,
XM_014122351, XM_003640173, XM_014118118, XM_005621889, XM_014109904, XM_005617190, XM_005618124, XM_005634532, XM_014108790, XM_005627588, XM_005630632, XM_014113122, XM_014112247, XM_005618100, XM_845216, XM_014110241, XM_014120265, XM_014118119, XM_005618591, XM_014110376, XM_014109463, XM_005635039, XM_005617402, XM_014121584, XM_014115906,
XM_014110776, XM_014110604, XM_534308, XM_014108662, XM_003434970, XM_014110719, XM_005640336, XM_014118103, XM_005637543, XM_005633311, XM_005637939, XM_014119734, XM_014110375, XM_005622390, XM_014108454, XM_014122434, XM_005622495, XM_005633255, XM_005639796, XM_014119513, XM_014109736, XM_014108899, XM_005639533, XM_005621886, XM_535270,
XM_534599, XM_014118102, XM_005626910, XM_014113690, XM_005631764, XM_014119098, XM_014115116, XM_005629988, XM_541002, XM_014106503, XM_005629223, XM_005626627, XM_005641117, XM_005622394, XM_005637935, XM_005618027, XM_005628192, XM_014111039, XM_014107675, XM_005630630, XM_014117980, XM_005618102, XM_014120264, XM_005630389, XM_005628191,
XM_014121460, XM_005620197, XM_014109902, XM_547272, XM_014109097, XM_014111041, XM_014120795, XM_014120427, XM_005637186, XM_005635038, XM_005617274, XM_014111841, XM_005617441, XM_014108721, XM_014112848, XM_003434969, XM_005624297, XM_014109909, XM_005628830, XM_005639913, XM_003639531, XM_005641551, XM_014115936, XM_547425, XM_014106627,
XM_005617188, XM_014120266, XM_005618433, XM_005637129, XM_014110243, XM_005638121, XM_014119724, XM_014108555, XM_005617273, XM_014120156, XM_005628831, XM_014113121, XM_014119229, XM_005622392, XM_014115115, XM_005627563, XM_005638120, XM_548231, XM_844815, XM_860777, XM_014118131, XM_014118487, XM_005629173, XM_005628836, XM_005637933,
XM_014118172, XM_014119613, XM_014120005, XM_014109703, XM_539752, XM_005618241, XM_014110717, XM_852283, XM_005621883, XM_005637954, XM_005637524, XM_014110859, XM_014108455, XM_014118812, XM_005630631, XM_005627415, XM_005618107, XM_014115117, XM_014120003, XM_014108650, XM_014119097, XM_014111128, XM_014113695, XM_005637938, XM_005623404,
XM_534537, XM_005621881, XM_014109734, XM_005627663, XM_005638758, XM_005640066, XM_014118665, XM_014112029, XM_014120312, XM_005618104, XM_014113698, XM_014108786, XM_014109901, XM_005618105, XM_014108647, XM_014106499, XM_005637955, XM_014106504, XM_014106775, XM_005638158, XM_014119576, XM_005629169, XM_005615452, XM_014109884, XM_003640017,
XM_014113691, XM_003432014, XM_014121426, XM_005629808, XM_014118383, XM_005637130, XM_014118809, XM_014121564, XM_005638093, XM_014110718, XM_005634332, XM_014106773, XM_005640334, XM_014112499, XM_014106784, XM_857973, XM_014111561, XM_014109735, XM_014108951, XM_005622494, XM_014109244, XM_005617187, XM_003431985, XM_014122200, XM_005634333,
XM_014108704, XM_005637519

microRNA: cfa-miR-203
